# CX516

Organism: Homo sapiens
Source: DGIdb

Targets (4):
- GRIA1 (glutamate ionotropic receptor AMPA type subunit 1): modulator; GuideToPharmacology
- GRIA2 (glutamate ionotropic receptor AMPA type subunit 2): modulator; GuideToPharmacology
- GRIA4 (glutamate ionotropic receptor AMPA type subunit 4): modulator; GuideToPharmacology
- GRIA3 (glutamate ionotropic receptor AMPA type subunit 3): modulator; GuideToPharmacology
